# Autosomal recessive spastic paraplegia type 75

Organism: Homo sapiens
Source: Orphanet rare diseases and associated genes

A rare, complex hereditary spastic paraplegia characterized by an early onset and slow progression of spastic paraplegia associated with cerebellar signs, nystagmus, peripheral neuropathy, extensor plantar responses and borderline to mild intellectual disability. Additional features of hypo- or areflexia, mild upper limb involvement and significant visual impairment (optic atrophy, vision loss, astigmatism) have been reported.

Associated genes (1):
- MAG (myelin associated glycoprotein): disease-causing germline mutation(s) (loss of function), PMID:26179919

Identifier: ORPHA:459056
Parent terms: is a Autosomal recessive complex spastic paraplegia; is a Rare syndromic intellectual disability without multiple congenital anomalies/dysmorphic syndrome
